Organism: Mus musculus
Source: TransmiR v3, ChIP-seq

Level 1: binding at a predicted promoter (90):
mmu-mir-7053, mmu-mir-7658, mmu-mir-8099-1, mmu-mir-6349, mmu-mir-3060, mmu-mir-3968, mmu-mir-10a, mmu-mir-3074-2, mmu-mir-5621, mmu-mir-483, mmu-mir-6954, mmu-mir-20a, mmu-mir-680-2, mmu-mir-5112, mmu-mir-487b, mmu-mir-5046, mmu-mir-8115, mmu-mir-381, mmu-mir-7015, mmu-mir-6948, mmu-mir-19b-1, mmu-mir-666, mmu-mir-6236, mmu-mir-495, mmu-mir-7214,
mmu-mir-539, mmu-mir-1942, mmu-mir-6364, mmu-mir-8116, mmu-mir-7079, mmu-mir-7072, mmu-mir-8106, mmu-mir-7019, mmu-mir-5620, mmu-mir-3473d, mmu-mir-18a, mmu-mir-8090, mmu-mir-3073a, mmu-mir-101c, mmu-mir-7663, mmu-mir-744, mmu-mir-6237, mmu-mir-3079, mmu-mir-667, mmu-mir-883a, mmu-mir-1953, mmu-mir-3087, mmu-mir-19a, mmu-mir-802, mmu-mir-330,
mmu-mir-8117, mmu-mir-297a-1, mmu-mir-3065, mmu-mir-432, mmu-mir-543, mmu-mir-5099, mmu-mir-5626, mmu-mir-431, mmu-mir-6401, mmu-let-7j, mmu-mir-7046, mmu-mir-6385, mmu-mir-3471-1, mmu-mir-126b, mmu-mir-3473g, mmu-mir-499, mmu-mir-6970, mmu-mir-671, mmu-mir-6971, mmu-mir-434, mmu-mir-5124b, mmu-mir-6546, mmu-mir-7676-2, mmu-mir-92a-1, mmu-mir-6993,
mmu-mir-17, mmu-mir-8111, mmu-mir-127, mmu-mir-7004, mmu-mir-136, mmu-mir-433, mmu-mir-1905, mmu-mir-219a-2, mmu-mir-7225, mmu-mir-742, mmu-mir-320, mmu-mir-338, mmu-mir-187, mmu-mir-544, mmu-mir-877

Level 2: binding at a promoter supported by high-throughput data (3):
mmu-mir-692-2, mmu-mir-692-3, mmu-mir-682

Transcription factor: Mecp2 (methyl CpG binding protein 2)
